PPM1K (Homo sapiens): relations recorded in MSigDB transcription factor motif sets

PPM1K has its expression controlled by LEF1; SP1; ZHX2.